# methylglyoxal metabolic process

Organism: Candida albicans SC5314
Source: Gene Ontology annotations
Aspect: biological process
Evidence codes: IDA direct assay; IMP mutant phenotype

The chemical reactions and pathways involving methylglyoxal, CH3-CO-CHO, the aldehyde of pyruvic acid.

Genes annotated directly (1):
- GRP2 (Grp2p): acts upstream of or within, IDA PMID:29017767; IMP PMID:29017767

Further genes annotated to more specific terms (1):
GLX3

Identifier: GO:0009438
Synonyms: methylglyoxal metabolism
Parent terms: is a aldehyde metabolic process; is a ketone metabolic process
Child terms with annotated genes: methylglyoxal catabolic process (1)
